# regulation of protein phosphorylation (GO:0001932)

Organism: Saccharomyces cerevisiae
Source: YeastEnrichr library GO Biological Process 2018
Set type: genes annotated to a Gene Ontology biological process

Genes (14):
YIH1, SKM1, CLA4, MOB2, STE5, ASC1, ASF1, ATG11, NCE102, RTS1, DPB11, MAM1, STE20, ESS1
